Organism: Gallus gallus
Source: Gene Ontology annotations
Aspect: biological process
Evidence codes: ISS sequence or structural similarity

Genes annotated directly (1):
- KLHL20 (kelch like family member 20): involved in, ISS

GO term: protein K33-linked ubiquitination
A protein ubiquitination process in which a polymer of ubiquitin, formed by linkages between lysine residues at position 33 of the ubiquitin monomers, is added to a protein.
Identifier: GO:1990390
Parent terms: is a protein polyubiquitination
